# Juvenile psoriatic arthritis

Organism: Homo sapiens
Source: Enrichr library DisGeNET
Set type: genes associated with a disease
Resource: https://www.disgenet.org

Genes (160):
TREML1, C9orf72, APOBEC3A, IL2RA, SUOX, CACNA1I, FAM20A, TNIK, ELF2, PLAUR, ATXN2L, LINC01250, AKAP19, ITGB5, IGF1R, PGM5, ITGA2B, TNFSF15, ZFAND3, MYZAP, THBS1, WWOX, GPR35, UBE3C, DAPK1,
MAFF, KCNJ15, FOS, PER1, TFDP1, CREM, MAPK1, GP1BB, ZMIZ1, CAMSAP1, FCHSD2, LPP, JUN, CXCR2, LURAP1L, IGF2-AS, IL21-AS1, CALD1, H2BC8, STIM1, TTLL5, SLC11A1, ALOX12, WASF3, RNF103,
CTTNBP2, AREG, OSM, CXCL1, TUBB2A, H2AC8, BLTP3B, TFPI, CD83, STAB1, BTG3, ANKRD9, PACSIN2, HSPA6, C8B, FOXP1, ADGRL2, PROS1, TNFAIP8, CTLA4, ATG16L1, CTTN, NR4A3, NRG1, LILRA5,
DUSP1, GNG11, PCYT1B, RHOBTB1, JMJD1C, CRB1, TIMMDC1, CARINH, LRRK2, INS-IGF2, BTG1, PLOD2, MAML2, SH3BGRL2, ERAP2, GADD45A, ACP3, MIR22HG, GMPR, CD14, REEP3, DUSP4, IGF2, HERPUD2, DUSP2,
MEX3C, ANKRD55, ETNK1, CARD9, AVL9, RASGEF1B, KLF4, BEND2, AOPEP, EGF, FCGR1A, DDIT3, TCF7L2, SLC22A16, DYSF, FOSB, SIK1, MTSS1, R3HDM2, FNBP1, B4GALT5, SIPA1L1, CD8B, MSN, FUT2,
NEAT1, MAP2, CLU, TNFAIP6, CMTM2, OLR1, FOSL2, LURAP1L-AS1, ACRBP, ZFC3H1, RBM47, HBEGF, RERE, TSBP1, AQP9, IL23R, UBE2E1, ADCY7, KRAS, NDEL1, TNFRSF10C, KAT6B, PLK2, MS4A4A, STAT3,
SMAD3, ERAP1, ETV6, EGR1, CXCR4, FAXDC2, MAD1L1, NR4A2, SLC2A3, IL1RN
